GO term: forward locomotion
Species: Mus musculus
Database: Gene Ontology annotations
Description: Anterior movement of an organism, following the direction of the head of the animal.
Identifier: GO:0043056
Parent terms: is a directional locomotion
Aspect: biological process
Evidence codes: IMP mutant phenotype

Genes annotated directly (1):
- Ttn (titin): acts upstream of or within, IMP PMID:16115818
